Organism: Mus musculus
Source: MSigDB 2026.2.Mm, Mammalian Phenotype Ontology

Members (86):
Nfix Arl6 Pfas Csf1 Mmp14 Chst11 Trip11 Tyrp1 Dscam Adamtsl2 Ryr1 Slx4 Memo1 Gtf2ird1 Dnah5 Cfap54 Ptch1 Wwp2 Npr2 Nme5 Itgb1bp1 Col27a1 Sox9 Cetn2 Cdon
Tcof1 Mboat7 Fgfr3 Dlg1 Ltbp3 Nme7 Pygo2 Cfap70 Hydin Htt Gldc Ankrd11 Ihh Tnfrsf11a Jhy Mks1 Psip1 Stk36 Erf Mir140 Dnaaf4 Llgl1 Fgfrl1 Trp53bp2 Phex
Trpv4 Rnd3 Papss2 Pthlh Rsph9 Fos Hspg2 Myh10 Atxn1l Six2 Cfap45 Col2a1 Bicd2 Trp73 Strada Pdcd6ip Ctnnb1 Ulk4 Napa Ptpn9 Npr3 Nek1 Sh3pxd2b Trim71 Csf1r
Hdac4 Pth1r Ccn2 Dpcd Odad3 Fkrp Naa10 Hnrnph2 Kif6 Dnaaf11 Fgfr2

Gene list: MP_DOMED_CRANIUM
increased curvature to the hemispherical shape of the upper cranial case
Exact source: MP:0000440
